microRNA set: negative regulation of chondrocyte differentiation (GO:0032331)
Species: Mus musculus
Database: miEAA, GO Annotations indirect mature

microRNAs (49):
- mmu-miR-467f
- mmu-miR-680
- mmu-miR-297a-5p
- mmu-miR-3964
- mmu-miR-200a-3p
- mmu-miR-511-3p
- mmu-miR-434-3p
- mmu-miR-106b-5p
- mmu-miR-134-5p
- mmu-miR-202-5p
- mmu-miR-17-5p
- mmu-miR-425-5p
- mmu-miR-3473c
- mmu-miR-1264-3p
- mmu-miR-1a-3p
- mmu-miR-541-5p
- mmu-miR-329-3p
- mmu-miR-687
- mmu-miR-145a-5p
- mmu-miR-3963
- mmu-miR-9-5p
- mmu-miR-15a-5p
- mmu-miR-669f-3p
- mmu-miR-20a-5p
- mmu-miR-466d-5p
- mmu-miR-362-3p
- mmu-miR-140-5p
- mmu-miR-466f-3p
- mmu-miR-340-5p
- mmu-miR-202-3p
- mmu-miR-124-5p
- mmu-miR-185-5p
- mmu-miR-324-3p
- mmu-miR-466i-3p
- mmu-miR-181a-5p
- mmu-miR-1950
- mmu-miR-466i-5p
- mmu-miR-712-5p
- mmu-miR-206-3p
- mmu-miR-301b-3p
- mmu-miR-466k
- mmu-miR-124-3p
- mmu-miR-122-5p
- mmu-miR-466l-5p
- mmu-miR-690
- mmu-let-7b-5p
- mmu-miR-203-5p
- mmu-miR-149-5p
- mmu-miR-343
